Organism: Drosophila melanogaster
Source: Alliance of Genome Resources curated wild-type expression

Genes expressed here (3):
- Ag5r2 (Antigen 5-related 2): (embryonic stage 15, RNA in situ) PMID:9831665; (embryonic stage 15, northern) PMID:9831665
- dpp (decapentaplegic): (embryonic stage 16, RNA in situ) PMID:1983114; (embryonic stage 15, RNA in situ) PMID:1983114; 2 more
- hth (homothorax): (embryonic stage, in situ reporter) PMID:9346235; (embryonic stage, RNA in situ) PMID:9346235

Structure: embryonic midgut constriction 3
Second of the midgut constrictions to form, doing so during early stage 16 posterior to midgut constriction 2.
Identifier: FBbt:00000460
Synonyms: posterior constriction
Parent terms: is a embryonic midgut constriction
